# spindle pole

Organism: Drosophila melanogaster
Source: FlyBase phenotype annotations (phenotypic class, or the anatomical structure affected)

Genes whose perturbation gives this phenotype (9):
- mei-38 (meiotic 38): mei-38<1> PMID:18757915
- Incenp (Inner centromere protein): Incenp<QA26> PMID:18755775
- sub (subito): sub<1> PMID:18755775
- wac (wee Augmin): wac<Δ12> PMID:23785300
- asp (abnormal spindle): asp<t25> (third instar larval stage) PMID:26620907
- mars (mars): mars<91> (conditional, embryonic stage 4) PMID:19174464
- toc (toucan): toc<P> PMID:11783007
- ball (ballchen): ball<trip> PMID:16301329; ball<E60> PMID:16301329
- nudE (nudE): nudE<39A> PMID:19417004
